Relations of Homo sapiens RNF112 in MSigDB transcription factor motif sets, through Pathway Commons

RNF112 has its expression controlled by GATA6; HAND1; LMO2; MAZ; SP3; SREBF1.